microRNA set: CENPP
Species: Homo sapiens
Database: miEAA, miRTarBase mature

microRNAs (13):
- hsa-miR-125a-5p
- hsa-miR-125b-5p
- hsa-miR-210-5p
- hsa-miR-6858-3p
- hsa-miR-6088
- hsa-miR-4708-5p
- hsa-miR-6769a-3p
- hsa-miR-4319
- hsa-miR-143-3p
- hsa-miR-4770
- hsa-miR-3194-5p
- hsa-let-7e-5p
- hsa-miR-4324
